Transcription factor: HOXA4 (homeobox A4)
Species: Homo sapiens
Database: TransmiR v3, ChIP-seq

Level 1: binding at a predicted promoter (53):
hsa-mir-629, hsa-mir-3143, hsa-mir-3178, hsa-mir-1302-3, hsa-mir-335, hsa-mir-7-2, hsa-mir-9-2, hsa-mir-27b, hsa-mir-4706, hsa-mir-1179, hsa-mir-6754, hsa-mir-6081, hsa-mir-6721, hsa-mir-103a-1, hsa-mir-5004, hsa-mir-2467, hsa-mir-4440, hsa-mir-4999, hsa-mir-4667, hsa-mir-3159, hsa-mir-7976, hsa-mir-3913-1, hsa-mir-24-1, hsa-mir-7155, hsa-mir-12119,
hsa-mir-612, hsa-mir-639, hsa-mir-4757, hsa-mir-12136, hsa-mir-659, hsa-mir-6796, hsa-mir-4712, hsa-mir-3180-1, hsa-mir-1183, hsa-mir-1302-10, hsa-mir-10393, hsa-mir-6077, hsa-mir-9898, hsa-mir-6825, hsa-mir-3913-2, hsa-mir-640, hsa-mir-4638, hsa-mir-4503, hsa-mir-6859-2, hsa-mir-129-2, hsa-mir-9-3, hsa-mir-6505, hsa-mir-670, hsa-mir-4441, hsa-mir-1302-2,
hsa-mir-23b, hsa-mir-5087, hsa-mir-339

Level 2: binding at a promoter supported by high-throughput data (123):
- hsa-mir-3652
- hsa-mir-454
- hsa-mir-6797
- hsa-mir-6857
- hsa-mir-6836
- hsa-mir-6801
- hsa-mir-3655
- hsa-mir-1287
- hsa-mir-3122
- hsa-mir-4639
- hsa-mir-3662
- hsa-mir-6878
- hsa-mir-1278
- hsa-mir-3909
- hsa-mir-3146
- hsa-mir-4306
- hsa-mir-4512
- hsa-mir-6862-1
- hsa-mir-6865
- hsa-mir-4655
- hsa-mir-1266
- hsa-mir-761
- hsa-mir-630
- hsa-mir-6748
- hsa-mir-1303
- hsa-mir-4453
- hsa-mir-1178
- hsa-mir-103a-2
- hsa-mir-30e
- hsa-mir-93
- hsa-mir-148b
- hsa-mir-324
- hsa-mir-499a
- hsa-mir-6751
- hsa-mir-6798
- hsa-mir-3162
- hsa-mir-4657
- hsa-mir-3163
- hsa-mir-2278
- hsa-mir-4690
- hsa-mir-6770-1
- hsa-mir-591
- hsa-mir-609
- hsa-mir-1285-1
- hsa-mir-7106
- hsa-mir-5009
- hsa-mir-6793
- hsa-mir-4779
- hsa-mir-33a
- hsa-mir-4651
- hsa-mir-1539
- hsa-mir-554
- hsa-mir-5706
- hsa-mir-5094
- hsa-mir-4747
- hsa-mir-550a-1
- hsa-mir-1236
- hsa-mir-25
- hsa-mir-6840
- hsa-mir-320a
- hsa-mir-6778
- hsa-mir-6723
- hsa-mir-6759
- hsa-mir-6859-3
- hsa-mir-3140
- hsa-mir-5585
- hsa-mir-6806
- hsa-mir-548d-1
- hsa-mir-4511
- hsa-mir-4653
- hsa-mir-6833
- hsa-mir-6761
- hsa-mir-4784
- hsa-mir-8077
- hsa-mir-6755
- hsa-mir-6859-1
- hsa-mir-4748
- hsa-mir-593
- hsa-mir-30c-1
- hsa-mir-6769a
- hsa-mir-627
- hsa-mir-589
- hsa-mir-2909
- hsa-mir-4457
- hsa-mir-5695
- hsa-mir-3654
- hsa-mir-6862-2
- hsa-mir-6864
- hsa-mir-762
- hsa-mir-6799
- hsa-mir-6125
- hsa-mir-7109
- hsa-mir-8066
- hsa-mir-628
- hsa-let-7i
- hsa-mir-638
- hsa-mir-6511a-1
- hsa-mir-877
- hsa-mir-106b
- hsa-mir-3121
- hsa-mir-2116
- hsa-mir-6866
- hsa-mir-4258
- hsa-mir-5089
- hsa-mir-3651
- hsa-mir-4485
- hsa-mir-4666a
- hsa-mir-3607
- hsa-mir-4781
- hsa-mir-301a
- hsa-mir-1180
- hsa-mir-4517
- hsa-mir-1291
- hsa-mir-3940
- hsa-mir-1255a
- hsa-mir-6079
- hsa-mir-6766
- hsa-mir-6831
- hsa-mir-4515
- hsa-mir-548aw
- hsa-mir-4738
- hsa-mir-6739
- hsa-mir-658
